GO term: regulation of smooth muscle cell migration
Species: Macaca mulatta
Database: Gene Ontology annotations
Description: Any process that modulates the frequency, rate or extent of smooth muscle cell migration.
Identifier: GO:0014910
Parent terms: is a regulation of cell migration
Regulates: regulates smooth muscle cell migration
Child terms with annotated genes: positive regulation of smooth muscle cell migration (13); negative regulation of smooth muscle cell migration (12); regulation of smooth muscle cell chemotaxis (4); regulation of vascular associated smooth muscle cell migration (11)
Aspect: biological process
Evidence codes: IEA electronic annotation

Genes annotated directly (3):
- PDGFA (platelet derived growth factor subunit A): involved in, IEA
- PLAU (plasminogen activator, urokinase): involved in, IEA
- SORL1 (sortilin related receptor 1): involved in, IEA

Further genes annotated to more specific terms (23):
ADAMTS1, ADIPOQ, AIF1, BMPR1A, CCL5, CORO1B, DOCK4, DOCK5, DOCK7, IGF1, IGFBP3, IGFBP5, MDK, MEF2C, MYOCD, NR4A3, PDGFB, PDGFRB, PRKG1, SERPINE1, SLIT2, TRIB1, VTN
